Factor: STAT5A (signal transducer and activator of transcription 5A) (part 4 of 7)
Species: Homo sapiens
Database: GTRD 20.06
Method: at least one ChIP-seq meta-cluster of the factor in the promoter, -1000 to +100 bp from the transcription start site

Bound genes, continued:
ENSG00000272772 ENSG00000272834 ENSG00000272865 ENSG00000272869 ENSG00000272888 ENSG00000272894 ENSG00000272916 ENSG00000272921 ENSG00000272931 ENSG00000272933 ENSG00000272967 ENSG00000272981 ENSG00000272994 ENSG00000273004 ENSG00000273009 ENSG00000273015 ENSG00000273025 ENSG00000273047 ENSG00000273049 ENSG00000273084 ENSG00000273106 ENSG00000273154 ENSG00000273155 ENSG00000273179 ENSG00000273184
ENSG00000273189 ENSG00000273217 ENSG00000273249 ENSG00000273257 ENSG00000273269 ENSG00000273270 ENSG00000273272 ENSG00000273297 ENSG00000273340 ENSG00000273341 ENSG00000273345 ENSG00000273360 ENSG00000273373 ENSG00000273432 ENSG00000273484 ENSG00000273537 ENSG00000273571 ENSG00000273596 ENSG00000273654 ENSG00000273674 ENSG00000273724 ENSG00000273734 ENSG00000273736 ENSG00000273782 ENSG00000273796
ENSG00000273812 ENSG00000273860 ENSG00000273870 ENSG00000273933 ENSG00000274033 ENSG00000274086 ENSG00000274116 ENSG00000274154 ENSG00000274212 ENSG00000274310 ENSG00000274322 ENSG00000274344 ENSG00000274409 ENSG00000274430 ENSG00000274481 ENSG00000274605 ENSG00000274637 ENSG00000274693 ENSG00000274717 ENSG00000274760 ENSG00000274777 ENSG00000274813 ENSG00000274823 ENSG00000274874 ENSG00000274915
ENSG00000274922 ENSG00000275011 ENSG00000275038 ENSG00000275161 ENSG00000275198 ENSG00000275234 ENSG00000275294 ENSG00000275320 ENSG00000275372 ENSG00000275386 ENSG00000275395 ENSG00000275468 ENSG00000275645 ENSG00000275646 ENSG00000275674 ENSG00000275693 ENSG00000275772 ENSG00000275785 ENSG00000275811 ENSG00000275826 ENSG00000275834 ENSG00000275871 ENSG00000275948 ENSG00000276089 ENSG00000276100
ENSG00000276185 ENSG00000276189 ENSG00000276302 ENSG00000276418 ENSG00000276528 ENSG00000276535 ENSG00000276576 ENSG00000276670 ENSG00000276678 ENSG00000276706 ENSG00000276722 ENSG00000276784 ENSG00000276859 ENSG00000276897 ENSG00000276919 ENSG00000276929 ENSG00000276960 ENSG00000277099 ENSG00000277108 ENSG00000277124 ENSG00000277142 ENSG00000277143 ENSG00000277192 ENSG00000277227 ENSG00000277324
ENSG00000277358 ENSG00000277413 ENSG00000277427 ENSG00000277444 ENSG00000277460 ENSG00000277465 ENSG00000277469 ENSG00000277496 ENSG00000277502 ENSG00000277511 ENSG00000277524 ENSG00000277527 ENSG00000277572 ENSG00000277583 ENSG00000277599 ENSG00000277602 ENSG00000277752 ENSG00000277782 ENSG00000277830 ENSG00000277831 ENSG00000277907 ENSG00000277916 ENSG00000277957 ENSG00000277966 ENSG00000278013
ENSG00000278020 ENSG00000278050 ENSG00000278083 ENSG00000278130 ENSG00000278144 ENSG00000278200 ENSG00000278215 ENSG00000278217 ENSG00000278292 ENSG00000278330 ENSG00000278333 ENSG00000278400 ENSG00000278448 ENSG00000278454 ENSG00000278592 ENSG00000278643 ENSG00000278708 ENSG00000278752 ENSG00000278778 ENSG00000278797 ENSG00000278865 ENSG00000278886 ENSG00000278901 ENSG00000278914 ENSG00000278918
ENSG00000278922 ENSG00000278952 ENSG00000278957 ENSG00000278962 ENSG00000278971 ENSG00000278973 ENSG00000278982 ENSG00000278999 ENSG00000279010 ENSG00000279022 ENSG00000279031 ENSG00000279034 ENSG00000279035 ENSG00000279040 ENSG00000279046 ENSG00000279048 ENSG00000279056 ENSG00000279068 ENSG00000279069 ENSG00000279086 ENSG00000279091 ENSG00000279093 ENSG00000279114 ENSG00000279126 ENSG00000279127
ENSG00000279136 ENSG00000279139 ENSG00000279140 ENSG00000279143 ENSG00000279152 ENSG00000279155 ENSG00000279160 ENSG00000279161 ENSG00000279164 ENSG00000279176 ENSG00000279179 ENSG00000279212 ENSG00000279220 ENSG00000279229 ENSG00000279235 ENSG00000279243 ENSG00000279250 ENSG00000279257 ENSG00000279262 ENSG00000279264 ENSG00000279283 ENSG00000279306 ENSG00000279320 ENSG00000279329 ENSG00000279339
ENSG00000279341 ENSG00000279344 ENSG00000279348 ENSG00000279353 ENSG00000279360 ENSG00000279361 ENSG00000279362 ENSG00000279363 ENSG00000279364 ENSG00000279368 ENSG00000279377 ENSG00000279387 ENSG00000279404 ENSG00000279407 ENSG00000279415 ENSG00000279422 ENSG00000279425 ENSG00000279426 ENSG00000279430 ENSG00000279431 ENSG00000279441 ENSG00000279444 ENSG00000279446 ENSG00000279455 ENSG00000279459
ENSG00000279489 ENSG00000279491 ENSG00000279503 ENSG00000279519 ENSG00000279520 ENSG00000279522 ENSG00000279539 ENSG00000279550 ENSG00000279565 ENSG00000279584 ENSG00000279587 ENSG00000279588 ENSG00000279590 ENSG00000279591 ENSG00000279605 ENSG00000279610 ENSG00000279611 ENSG00000279613 ENSG00000279631 ENSG00000279641 ENSG00000279672 ENSG00000279673 ENSG00000279689 ENSG00000279691 ENSG00000279696
ENSG00000279700 ENSG00000279703 ENSG00000279704 ENSG00000279708 ENSG00000279711 ENSG00000279713 ENSG00000279716 ENSG00000279733 ENSG00000279742 ENSG00000279744 ENSG00000279747 ENSG00000279753 ENSG00000279759 ENSG00000279775 ENSG00000279786 ENSG00000279789 ENSG00000279792 ENSG00000279794 ENSG00000279796 ENSG00000279799 ENSG00000279809 ENSG00000279811 ENSG00000279812 ENSG00000279821 ENSG00000279827
ENSG00000279833 ENSG00000279853 ENSG00000279863 ENSG00000279865 ENSG00000279886 ENSG00000279900 ENSG00000279901 ENSG00000279908 ENSG00000279933 ENSG00000279939 ENSG00000279945 ENSG00000279958 ENSG00000279960 ENSG00000279965 ENSG00000279977 ENSG00000279979 ENSG00000279993 ENSG00000280004 ENSG00000280010 ENSG00000280014 ENSG00000280035 ENSG00000280042 ENSG00000280046 ENSG00000280053 ENSG00000280064
ENSG00000280087 ENSG00000280104 ENSG00000280109 ENSG00000280110 ENSG00000280113 ENSG00000280121 ENSG00000280129 ENSG00000280138 ENSG00000280139 ENSG00000280140 ENSG00000280153 ENSG00000280155 ENSG00000280160 ENSG00000280161 ENSG00000280177 ENSG00000280186 ENSG00000280187 ENSG00000280194 ENSG00000280221 ENSG00000280226 ENSG00000280231 ENSG00000280233 ENSG00000280238 ENSG00000280239 ENSG00000280240
ENSG00000280241 ENSG00000280247 ENSG00000280260 ENSG00000280264 ENSG00000280270 ENSG00000280277 ENSG00000280283 ENSG00000280285 ENSG00000280302 ENSG00000280304 ENSG00000280308 ENSG00000280326 ENSG00000280331 ENSG00000280334 ENSG00000280353 ENSG00000280362 ENSG00000280367 ENSG00000280377 ENSG00000280381 ENSG00000280387 ENSG00000280400 ENSG00000280401 ENSG00000280417 ENSG00000280422 ENSG00000280426
ENSG00000280440 ENSG00000280494 ENSG00000280530 ENSG00000280571 ENSG00000280603 ENSG00000280607 ENSG00000280671 ENSG00000280717 ENSG00000280734 ENSG00000280836 ENSG00000280893 ENSG00000280987 ENSG00000281010 ENSG00000281079 ENSG00000281133 ENSG00000281311 ENSG00000281325 ENSG00000281348 ENSG00000281501 ENSG00000281523 ENSG00000281584 ENSG00000281655 ENSG00000281656 ENSG00000281676 ENSG00000281855
ENSG00000281873 ENSG00000281938 ENSG00000281969 ENSG00000282024 ENSG00000282097 ENSG00000282278 ENSG00000282527 ENSG00000282682 ENSG00000282718 ENSG00000282827 ENSG00000282836 ENSG00000282870 ENSG00000282885 ENSG00000282922 ENSG00000282940 ENSG00000282978 ENSG00000282988 ENSG00000282996 ENSG00000283064 ENSG00000283117 ENSG00000283138 ENSG00000283142 ENSG00000283143 ENSG00000283171 ENSG00000283176
ENSG00000283186 ENSG00000283189 ENSG00000283197 ENSG00000283201 ENSG00000283208 ENSG00000283233 ENSG00000283234 ENSG00000283265 ENSG00000283321 ENSG00000283338 ENSG00000283352 ENSG00000283366 ENSG00000283411 ENSG00000283467 ENSG00000283549 ENSG00000283557 ENSG00000283563 ENSG00000283576 ENSG00000283580 ENSG00000283590 ENSG00000283602 ENSG00000283620 ENSG00000283635 ENSG00000283657 ENSG00000283686
ENTPD1 ENTPD1-AS1 ENTPD3-AS1 ENTPD4 ENTPD6 ENTR1 ENTREP1 ENY2 EOGT EOLA1 EOLA1-DT EOLA2 EOLA2-DT EP300 EP300-AS1 EP400 EP400P1 EPAS1 EPB41L1 EPB41L2 EPB41L3 EPB41L4A EPB41L4A-DT EPB41L4B EPB41L5
EPB42 EPC1 EPC1-AS1 EPC2 EPCIP-AS1 EPDR1 EPG5 EPHA2 EPHA3 EPHA4 EPHA5 EPHA5-AS1 EPHB2 EPHB3 EPHB4 EPHX1 EPHX2 EPHX3 EPM2A EPM2A-DT EPM2AIP1 EPN1 EPN2 EPN2-AS1 EPO
EPOR EPPK1 EPRS1 EPS15 EPS15-AS1 EPS15L1 EPS8 EPS8L1 EPS8L2 EPSTI1 EPX ERAL1 ERAP1 ERBB2 ERBB3 ERBIN ERC1 ERC2 ERCC1 ERCC2 ERCC3 ERCC4 ERCC5 ERCC6 ERCC6L2
ERCC6L2-AS1 ERCC8 ERF ERFL ERG28 ERGIC1 ERGIC2 ERGIC3 ERH ERI1 ERI2 ERI3 ERICH3 ERICH3-AS1 ERICH6 ERICH6-AS1 ERICH6B ERLEC1 ERLIN1 ERLIN2 ERLN ERLNC1 ERMAP ERMARD ERMN
ERMP1 ERN1 ERO1A ERO1B ERP29 ERP44 ERRFI1 ERVE-5 ERVFC1 ERVK3-1 ERVV-1 ESAM ESAM-AS1 ESCO1 ESCO2 ESD ESF1 ESPL1 ESPN ESPNL ESR1 ESR2 ESRP2 ESRRA ESS2
ESX1 ESYT1 ESYT2 ESYT3 ETF1 ETFA ETFB ETFDH ETFRF1 ETHE1 ETNK1 ETNK1-DT ETNK2 ETNPPL ETS1-AS1 ETS2 ETV2 ETV3 ETV3L ETV4 ETV5 ETV5-AS1 ETV6 ETV7 EVA1A
EVA1C EVI2B EVI5 EVI5L EVL EVPLL EWSR1 EXD1 EXD2 EXD3 EXO1 EXO5 EXOC1 EXOC1L EXOC2 EXOC3 EXOC3L1 EXOC4 EXOC5 EXOC6 EXOC7 EXOC8 EXOG EXOSC1 EXOSC10
EXOSC2 EXOSC3 EXOSC4 EXOSC5 EXOSC6 EXOSC7 EXOSC8 EXOSC9 EXPH5 EXT1 EXT2 EXTL2 EXTL3 EXTL3-AS1 EYA1 EYA2 EYA3 EYS EZH1 EZH2 EZR EZR-AS1 F11 F11-AS1 F11R
F12 F13A1 F2RL3 F7 FA2H FAABTP FAAH FAAP100 FAAP20 FAAP24 FABP12 FABP5 FABP5P3 FABP5P5 FABP5P6 FABP6 FADD FADS1 FADS2 FADS3 FAF1 FAF2 FAH FAHD1 FAHD2A
FAIM FAIM2 FALEC FAM107B FAM110A FAM110C FAM110D FAM111A FAM111A-DT FAM111B FAM114A2 FAM117A FAM120A FAM120AOS FAM120B FAM120C FAM124A FAM124B FAM131A FAM131B FAM131B-AS2 FAM131C FAM133B FAM135A FAM13A
FAM13B FAM13C FAM149B1 FAM149DP FAM151B FAM151B-DT FAM156A FAM161A FAM162A FAM162B FAM167A FAM168A FAM168B FAM169A FAM171A2 FAM174B FAM174C FAM177B FAM178B FAM180A FAM181A FAM181A-AS1 FAM185A FAM186B FAM187A
FAM193A FAM193B FAM199X FAM204A FAM209A FAM20C FAM216A FAM217A FAM217B FAM219A FAM219B FAM21EP FAM220A FAM221B FAM222A FAM222B FAM227A FAM227B FAM228B FAM229A FAM229B FAM234A FAM234B FAM241B FAM30A
FAM32A FAM3A FAM3D FAM43A FAM43B FAM47E FAM53B FAM66B FAM76A FAM76AP1 FAM76B FAM78A FAM81A FAM86B1 FAM86B3P FAM86EP FAM86GP FAM86KP FAM86MP FAM87A FAM87B FAM89A FAM8A1 FANCA FANCB
FANCD2 FANCG FANCI FANCL FANCM FANK1 FAP FAR1 FAR2-AS1 FAR2P1 FARP1 FARP2 FARS2 FARSA FASN FASTK FASTKD2 FASTKD3 FASTKD4 FASTKD5 FAU FAUP4 FAXDC2 FBF1 FBH1
FBL FBLIM1 FBLN1 FBLN2 FBLN7 FBN1 FBN2 FBN3 FBP1 FBRS FBRSL1 FBXL12 FBXL13 FBXL14 FBXL15 FBXL16 FBXL17 FBXL18 FBXL19 FBXL19-AS1 FBXL2 FBXL20 FBXL22 FBXL3 FBXL4
FBXL5 FBXL6 FBXL8 FBXL9P FBXO11 FBXO15 FBXO16 FBXO17 FBXO2 FBXO22 FBXO24 FBXO25 FBXO27 FBXO28 FBXO3 FBXO30 FBXO31 FBXO33 FBXO34 FBXO34-AS1 FBXO36 FBXO38 FBXO4 FBXO40 FBXO41
FBXO42 FBXO43 FBXO44 FBXO45 FBXO46 FBXO48 FBXO5 FBXO7 FBXO8 FBXO9 FBXW11 FBXW2 FBXW4 FBXW5 FBXW7 FBXW8 FBXW9 FCAMR FCER1A FCER1G FCER2 FCGR1BP FCGR2A FCGRT FCHO1
FCHO2 FCHSD1 FCHSD2 FCMR FCRL2 FCRL6 FCRLA FCRLB FCSK FDFT1 FDPS FDPSP9 FDX2 FDXACB1 FDXR FECH FEM1A FEM1B FEM1C FEN1 FER FER1L4 FER1L6-AS1 FERMT1 FERMT2
FERMT3 FERRY3 FES FEV FEZ2 FEZF1 FEZF1-AS1 FFAR1 FFAR2 FFAR4 FGD2 FGD3 FGD5-AS1 FGD5P1 FGD6 FGF1 FGF10 FGF11 FGF12 FGF14-AS2 FGF14-IT1 FGF17 FGF18 FGF21 FGF6
FGF7 FGF9 FGFR1 FGFR1OP2 FGFR2 FGFR3 FGFRL1 FGGY FGR FH FHAD1 FHDC1 FHIP1B FHIP2A FHIP2B FHL1 FHL1P1 FHL2 FHL3 FHOD1 FIBCD1 FIBP FICD FIG4 FILIP1
FILIP1L FIP1L1 FIRRM FIS1 FITM2 FIZ1 FKBP10 FKBP11 FKBP14 FKBP15 FKBP1A FKBP2 FKBP3 FKBP4 FKBP7 FKBP8 FKBPL FKRP FKTN FKTN-AS1 FLACC1 FLCN FLG-AS1 FLI1 FLII
FLJ12825 FLJ13224 FLJ33534 FLJ46284 FLNB FLNC FLNC-AS1 FLOT1 FLOT2 FLRT3 FLT3 FLT3LG FLVCR1 FLVCR1-DT FLVCR2 FLYWCH1 FLYWCH1-AS1 FLYWCH2 FMC1 FMC1-LUC7L2 FMN1 FMN2 FMNL1 FMNL1-AS1 FMNL3
FMO3 FMO5 FMR1 FMR1-AS1 FN1 FN3KRP FNBP1 FNBP1L FNBP4 FNDC1 FNDC1-AS1 FNDC11 FNDC3A FNDC3B FNDC7 FNIP1 FNIP2 FNTA FNTB FO393419.2 FO704657.1 FOCAD FOCAD-AS1 FOLR1 FOLR2
FOS FOSB FOSL1 FOSL2 FOXA1 FOXA3 FOXD1 FOXI1 FOXJ1 FOXJ2 FOXJ3 FOXK1 FOXK2 FOXL1 FOXL2 FOXM1 FOXN2 FOXN3 FOXN4 FOXO1 FOXO3 FOXO4 FOXO6-AS1 FOXP1 FOXP4
FOXP4-AS1 FOXQ1 FOXRED1 FOXRED2 FP325330.2 FP565171.1 FPGS FPGT FPGT-TNNI3K FPR1 FPR2 FPR3 FRA10AC1 FRAT1 FRAT2 FREM1 FREM3 FRG1 FRG1-DT FRG1BP FRG1CP FRG1HP FRG2IP FRMD3 FRMD4A
FRMD4B FRMD6 FRMD6-AS1 FRMD8 FRMPD4 FRS2 FRS3 FRY FRYL FRZB FSAF1 FSCN1 FSCN2 FSCN3 FSD1 FSD1L FSD2 FSIP2 FST FSTL1 FSTL3 FSTL4 FTCDNL1 FTH1 FTL
FTLP9 FTO FTSJ1 FTSJ3 FTX FUBP1 FUBP3 FUCA1 FUCA2 FURIN FUS FUT1 FUT2 FUT4 FUT7 FUZ FXN FXR1 FXR2 FXYD3 FXYD4 FXYD5 FXYD6 FXYD7 FYB2
FYCO1 FYN FYTTD1 FZD1 FZD2 FZD5 FZD6 FZD7 FZD9 FZR1 G2E3 G3BP1 G3BP1P1 G3BP2 G6PC3 G6PD GAA GAB1 GAB2 GAB3 GABARAP GABARAPL1 GABARAPL2 GABBR1 GABBR2
GABPA GABPB1 GABPB2 GABRA1 GABRA2 GABRA4 GABRA5 GABRA6 GABRB1 GABRB2 GABRB3 GABRD GABRE GACAT1 GAD1 GADD45A GADD45B GADD45G GADD45GIP1 GAK GAL GAL3ST1 GAL3ST3 GAL3ST4 GALC
GALE GALK1 GALK2 GALM GALNS GALNT1 GALNT10 GALNT11 GALNT12 GALNT13 GALNT14 GALNT15 GALNT16 GALNT17 GALNT2 GALNT4 GALNT5 GALNT6 GALNT7 GALNT7-DT GALNTL5 GALNTL6 GALT GAMT GANAB
GANC GAPDH GAPDHP36 GAPDHP53 GAPLINC GAPVD1 GAR1 GAR1-DT GAREM1 GAREM2 GARIN1B GARIN4 GARIN5A GARNL3 GARRE1 GARS1 GART GAS2L1 GAS2L3 GAS5 GAS6 GAS7 GASK1B GASK1B-AS1 GAST
GATA1 GATA2 GATA3 GATA3-AS1 GATA4 GATAD1 GATAD2A GATAD2B GATB GATC GATD1 GATD1-DT GATM GBA1 GBA2 GBE1 GBF1 GBGT1 GBP4 GBX1 GC GCA GCAT GCAWKR GCC1
GCC2 GCDH GCFC2 GCGR GCH1 GCHFR GCK GCKR GCLC GCLM GCN1 GCNA GCNT1 GCNT1P3 GCNT2 GCNT2P1 GCNT3 GCSAM GCSAML GCSH GDAP1 GDAP2 GDF1 GDF10 GDF11
GDF15 GDF2 GDF5 GDF6 GDF9 GDI1 GDI2P2 GDPD1 GDPD3 GDPD5 GDPGP1 GEM GEMIN2 GEMIN4 GEMIN5 GEMIN6 GEMIN7 GEMIN8 GEMIN8P3 GEN1 GET1 GET3 GET4 GFAP GFER
GFI1 GFI1B GFM1 GFM2 GFOD1 GFOD2 GFOD3P GFPT1 GFRA2 GFUS GFY GGA1 GGA2 GGA3 GGACT GGCT GGCTP1 GGCX GGH GGN GGNBP2 GGPS1 GGTA1 GH1 GHDC
GHET1 GHITM GHR GHRH GHRL GID4 GID8 GIGYF2 GIHCG GIMAP2 GIMAP5 GIMAP6 GIMAP7 GIMAP8 GIN1 GINM1 GINS1 GINS3 GIPC1 GIPC2 GIPC3 GIPR GIRGL GIT1 GIT2
GJB1 GJB3 GJC1 GK GK5 GLB1 GLB1L GLB1L3 GLCCI1 GLCE GLDC GLDN GLE1 GLG1 GLI1 GLI4 GLIPR1 GLIPR2 GLIS2 GLIS2-AS1 GLMN GLMP GLO1 GLOD4 GLRA1
GLRA3 GLRX GLRX2 GLRX3 GLRX5 GLS GLS2 GLT8D1 GLTC1 GLTP GLUD1 GLUD1P2 GLUD1P3 GLUL GLYATL1 GLYATL1-AS1 GLYCAM1 GLYCTK GLYR1 GM2A GMCL1 GMDS GMDS-DT GMEB2 GMFB
GMFG GMIP GMNN GMPPA GMPPB GMPR2 GMPS GNA11 GNA13 GNA14 GNA15 GNA15-DT GNAI2 GNAI3 GNAL GNAO1 GNAQ GNAS GNAS-AS1 GNAT1 GNAT2 GNAZ GNB1 GNB1-DT GNB2
GNB3 GNB4 GNB5 GNE GNG12-AS1 GNG2 GNG3 GNG5 GNG7 GNG8 GNGT2 GNL1 GNL2 GNL3 GNLY GNMT GNPAT GNPDA1 GNPNAT1 GNPTAB GNPTG GNRH2 GNRHR2 GNS GOLGA1
GOLGA2 GOLGA2P1 GOLGA3 GOLGA4 GOLGA5 GOLGA7 GOLGA8B GOLGB1 GOLIM4 GOLM1 GOLM2 GOLPH3 GOLPH3L GOLT1B GON4L GON7 GORAB GORAB-AS1 GORASP1 GORASP2 GOSR1 GOSR2 GOT1 GOT1-DT GOT2
GOT2P1 GP1BB GP2 GP6 GPA33 GPAA1 GPAM GPANK1 GPAT2P2 GPAT3 GPAT4 GPATCH11 GPATCH2 GPATCH2L GPATCH3 GPATCH4 GPATCH8 GPBP1 GPBP1L1 GPC1 GPC2 GPC5 GPCPD1 GPD1L GPD2
GPER1 GPHA2 GPHN GPHRA GPHRB GPI GPKOW GPM6A GPM6B GPN1 GPN2 GPN3 GPNMB GPR107 GPR108 GPR132 GPR135 GPR137 GPR137B GPR137C GPR141 GPR143 GPR146 GPR151 GPR152
GPR155 GPR156 GPR157 GPR160 GPR161 GPR162 GPR17 GPR171 GPR176 GPR176-DT GPR18 GPR180 GPR199P GPR25 GPR3 GPR34 GPR35 GPR37 GPR55 GPR62 GPR63 GPR68 GPR78 GPR84 GPR89P
GPRC5B GPRC5C GPRC5D-AS1 GPRIN1 GPRIN2 GPS1 GPS2 GPSM1 GPSM2 GPSM3 GPT2 GPX1 GPX4 GPX7 GRAMD1A GRAMD1B GRAMD1C GRAMD2A GRAMD2B GRAMD4 GRAP2 GRB10 GRB2 GRB7 GREB1
GREB1L GREM2 GRHL1 GRHL2 GRHL3 GRHPR GRIA1 GRID1 GRIK1-AS3 GRIK4 GRIK5 GRIN1 GRIN2A GRIN2C GRIN2D GRIP1 GRIPAP1 GRK1 GRK2 GRK3 GRK4 GRK5 GRK6 GRM2 GRM4
GRM6 GRM7 GRM8 GRN GRPEL1 GRPR GRWD1 GRXCR2 GS1-279B7.1 GSAP GSDMA GSDMB GSDMC GSDMD GSDME GSE1 GSEC GSK3A GSK3B GSK3B-DT GSKIP GSN GSN-AS1 GSPT1 GSR
GSS GSTA4 GSTA6P GSTCD GSTK1 GSTM2 GSTO1 GSTO2 GSTP1 GSTZ1 GTF2A1 GTF2A1-AS1 GTF2A1L GTF2A2 GTF2B GTF2E2 GTF2F1 GTF2F2 GTF2H1 GTF2H3 GTF2H4 GTF2H5 GTF2IP11 GTF2IP12 GTF2IRD1
GTF2IRD1P1 GTF3A GTF3C1 GTF3C2 GTF3C2-AS2 GTF3C3 GTF3C4 GTF3C5 GTF3C6 GTPBP1 GTPBP2 GTPBP3 GTPBP4 GTPBP6 GTPBP8 GTSF1 GUCA1B GUCD1 GUCY1A1 GUCY1A2 GUCY2D GUF1 GUK1 GULP1 GUSB
GUSBP1 GUSBP11 GUSBP12 GUSBP2 GUSBP5 GVQW3 GXYLT1 GXYLT2 GYG1 GYG1P1 GYG2P2 GYPA GYPB GYPE GYS1 GZF1 GZMM GZMOP H1-0 H1-10 H1-2 H1-3 H1-4 H1-5 H1-6
H1-8 H1-9P H2AC1 H2AC10P H2AC11 H2AC12 H2AC13 H2AC14 H2AC16 H2AC17 H2AC20 H2AC21 H2AC25 H2AC4 H2AC6 H2AC7 H2AC8 H2AC9P H2AJ H2AX H2AZ1 H2AZ2 H2AZ2-DT H2BC1 H2BC10
H2BC11 H2BC12 H2BC13 H2BC14 H2BC15 H2BC16P H2BC17 H2BC18 H2BC20P H2BC21 H2BC26 H2BC2P H2BC3 H2BC4 H2BC5 H2BC6 H2BC7 H2BC8 H2BC9 H2BP3 H3-3A H3-3B H3C1 H3C10 H3C11
H3C12 H3C13 H3C8 H3C9P H3P11 H3P21 H3P25 H3P29 H3P3 H3P32 H3P33 H3P36 H4C1 H4C11 H4C12 H4C13 H4C16 H4C2 H4C3 H4C4 H4C5 H4C6 H4C8 H6PD HACD2
HACD3 HACD4 HACE1 HACL1 HACL2 HADH HADHA HADHB HAGH HAGHL HAGLR HAL HAND1 HAND2-AS1 HAO2 HAO2-IT1 HAPLN3 HAPSTR1 HAR1B HARBI1 HARS1 HARS2 HAS1 HAS2 HASPIN
HAT1 HAUS1 HAUS2 HAUS4 HAUS5 HAUS5-DT HAUS6 HAUS7 HAUS8 HAVCR1P2 HAVCR2 HAX1 HBP1 HBS1L HBZ HCAR2 HCCS HCCS-DT HCFC1 HCFC1-AS1 HCFC1R1 HCG18 HCG20 HCG25 HCG27
HCG9 HCK HCLS1 HCN1 HCN3 HCN4 HCP5 HCST HDAC1 HDAC10 HDAC11 HDAC11-AS1 HDAC2 HDAC3 HDAC4 HDAC4-AS1 HDAC5 HDAC6 HDAC7 HDAC8 HDAC9 HDDC2 HDDC3 HDGF HDGFL2
HDHD2 HDHD3 HDHD5 HDHD5-AS1 HDIP1 HDLBP HDX HEATR1 HEATR3 HEATR4 HEATR5A HEATR5A-DT HEATR5B HEATR6 HEBP1 HEBP2 HECA HECTD1 HECTD3 HECTD4 HECW2 HEG1 HELB HELLS HELQ
HELZ HELZ2 HEMGN HEMK1 HENMT1 HEPACAM2 HEPH HERC1 HERC3 HERC4 HERC6 HERPUD1 HERPUD2-AS1 HES1 HES2 HES6 HES7 HESX1 HEXA HEXA-AS1 HEXB HEXD HEXIM1 HEXIM2 HEY1
HEY2 HEY2-AS1 HFE HGD HGFAC HGH1 HGS HGSNAT HHAT HHEX HHIP HHIP-AS1 HHIPL2 HHLA1 HHLA2 HIBADH HIBCH HIC1 HID1 HIF1A HIF1A-AS3 HIF1AN HIF3A HIGD1A HIGD2A
HIGD2B HIKESHI HILPDA HILPDA-AS1 HINFP HINT1 HINT2 HINT3 HIP1R HIPK1 HIPK1-AS1 HIPK2 HIPK3 HIPK4 HIRA HIRIP3 HIST2H2AA3 HIVEP1 HIVEP3 HJURP HJV HK1 HK2 HK2-DT HK3
HLA-A HLA-B HLA-C HLA-DMA HLA-DMB HLA-DOA HLA-DPA1 HLA-DPB1 HLA-DRB1 HLA-E HLA-F HLA-F-AS1 HLA-H HLCS HLCS-AS1 HLF HLTF HLTF-AS1 HLX HM13 HM13-AS1 HM13-IT1 HMBOX1 HMBS HMCES
HMCN2 HMG20A HMG20B HMGA1 HMGB1 HMGB1P7 HMGB2 HMGB3P18 HMGB3P22 HMGB3P4 HMGCL HMGCR HMGCS1 HMGN1 HMGN1P13 HMGN1P15 HMGN1P17 HMGN1P32 HMGN2 HMGN2P26 HMGN3 HMGN4 HMGN5 HMGXB3 HMGXB4
HMMR HMOX1 HMOX2 HMX2 HMX3 HNF1B HNF4G HNRNPA0 HNRNPA1 HNRNPA1P23 HNRNPA2B1 HNRNPA3 HNRNPA3P11 HNRNPAB HNRNPC HNRNPD HNRNPDL HNRNPF HNRNPH1 HNRNPH3 HNRNPK HNRNPL HNRNPLL HNRNPM HNRNPR
HNRNPU HNRNPUL1 HNRNPUL2 HNRNPUL2-BSCL2 HOMER1 HOMER2 HOMER3 HOMEZ HOOK1 HOOK2 HOOK3 HORMAD1 HORMAD2 HOTAIR HOTAIRM1 HOXA1 HOXA10 HOXA10-HOXA9 HOXA11-AS HOXA6 HOXA9 HOXB-AS3 HOXB13 HOXB3 HOXB5
HOXB6 HOXB9 HOXC10 HOXC4 HOXC5 HOXC6 HOXC9 HOXD1 HOXD13 HOXD3 HOXD9 HP1BP3 HPCAL1 HPCAL4 HPD HPN HPN-AS1 HPRT1 HPS1 HPS3 HPS4 HPS5 HPSE2 HPX HRAS
HRC HRH1 HRH2 HRH4 HROB HS1BP3 HS2ST1 HS3ST1 HS3ST3B1 HS3ST5 HS3ST6 HSBP1 HSBP1L1 HSCB HSD11B1 HSD11B1L HSD17B1-AS1 HSD17B10 HSD17B11 HSD17B3-AS1 HSD17B4 HSD17B7P2 HSD17B8 HSD3B7 HSDL2
HSF1 HSF2 HSF2BP HSF4 HSH2D HSP90AA1 HSP90AB1 HSP90B1 HSP90B2P HSPA12A HSPA13 HSPA14 HSPA1A HSPA1B HSPA1L HSPA4 HSPA4L HSPA5 HSPA5-DT HSPA6 HSPA8 HSPA8P6 HSPA9 HSPB1 HSPB6
HSPBAP1 HSPBP1 HSPD1 HSPD1P5 HSPE1 HSPE1-MOB4 HSPE1P28 HSPG2 HSPH1 HTATIP2 HTATSF1 HTD2 HTN1 HTR1A HTR2C HTR3A HTR3B HTR3D HTR3E HTR5A HTR5BP HTR6 HTR7 HTR7P1 HTRA2
HTRA3 HTT HTT-AS HUS1 HUWE1 HYAL2 HYAL3 HYCC1 HYCC2 HYDIN HYI HYI-AS1 HYLS1 HYOU1 HYPK IAH1 IARS1 IARS2 IBA57 IBA57-DT IBTK ICA1 ICAM1 ICAM2 ICAM3
ICAM4 ICAM4-AS1 ICAM5 ICE1 ICE2 ICMT ICMT-DT ICOS ID1 ID2 ID2-AS1 ID3 IDE IDH1 IDH1-AS1 IDH2 IDH3A IDH3B IDH3G IDI1 IDI2-AS1 IDO2 IDS IDUA IER2
IER3 IER5 IER5L IFFO1 IFFO2 IFI16 IFI27 IFI27L1 IFI27L2 IFI30 IFI35 IFI6 IFIT1 IFIT2 IFITM1 IFITM10 IFITM2 IFNA1 IFNA14 IFNA2 IFNA5 IFNA8 IFNAR1 IFNAR2 IFNGR2
IFNK IFNL4P1 IFNWP19 IFRD1 IFRD2 IFT122 IFT140 IFT172 IFT20 IFT22 IFT25 IFT27 IFT38 IFT43 IFT46 IFT54 IFT56 IFT57 IFT70B IFT74 IFT74-AS1 IFT80 IFT81 IFTAP IGDCC3
IGF1 IGF1R IGF2BP1 IGF2BP3 IGF2R IGFBP6 IGFL2 IGFL3 IGFL4 IGFLR1 IGHA1 IGHD2-2 IGHD3-10 IGHD4-11 IGHJ2P IGHJ3 IGHJ4 IGHM IGHMBP2 IGHV1-17 IGHV3-11 IGHV4-4 IGHV6-1 IGHV7-34-1 IGHVII-60-1
IGLL5 IGLV1-41 IGLV1-47 IGLV1-51 IGLV2-18 IGLV3-10 IGLV3-19 IGLV3-32 IGLV3-6 IGLV3-7 IGLV3-9 IGLV4-69 IGLV6-57 IGLV7-43 IGLV9-49 IGLVV-66 IGSF10 IGSF11 IGSF11-AS1 IGSF23 IGSF3 IGSF8 IGSF9B IK IKBIP
IKBKB IKBKB-DT IKBKE IKBKG IKZF1 IKZF2 IKZF3 IKZF4 IKZF5 IL10 IL10RA IL10RB IL11 IL11RA IL12A IL12A-AS1 IL12RB1 IL15RA IL16 IL17B IL17D IL17RC IL17RD IL17RE IL18BP
IL18R1 IL18RAP IL19 IL1B IL1R1 IL1RAP IL1RN IL20RA IL21 IL21R IL22RA2 IL23A IL23R IL24 IL2RA IL2RB IL2RG IL31 IL31RA IL32 IL33R IL34 IL38 IL3RA IL4
IL40 IL4I1 IL4R IL5 IL5RA IL6R IL6R-AS1 IL6ST IL6ST-DT IL7 IL7R IL9R ILDR2 ILF2 ILF3 ILF3-DT ILK ILKAP ILRUN ILRUN-AS1 IMMP1L IMMP2L IMMT IMP3 IMP4
IMPA1 IMPA2 IMPACT IMPDH1 IMPDH2 IMPG1 INAFM1 INAVA INCA1 INCENP INF2 ING1 ING2 ING2-DT ING3 ING4 ING5 INHA INHBA INHBE INIP INKA1 INKA2 INO80 INO80B
INO80B-WBP1 INO80C INO80D INO80E INPP1 INPP4B INPP5B INPP5D INPP5F INPP5K INPPL1 INS INS-IGF2 INSC INSIG1 INSIG1-DT INSIG2 INSM1 INSR INSRR INTS1 INTS10 INTS11 INTS12 INTS13
INTS14 INTS15 INTS2 INTS3 INTS4 INTS5 INTS6 INTS6-AS1 INTS6L INTS6L-AS1 INTS7 INTS8 INTS9 INTU INVS IP6K1 IP6K2 IPCEF1 IPMK IPO11 IPO13 IPO4 IPO5 IPO7 IPO8
IPO9-AS1 IQANK1 IQCB1 IQCE IQCF3 IQCF5 IQCH IQCH-AS1 IQCK IQCN IQGAP1 IQGAP2 IQGAP2-AS1 IQSEC1 IQSEC3 IQSEC3-AS3 IQUB IRAG1-AS1 IRAG2 IRAK3 IRAK4 IREB2 IRF1 IRF2 IRF2-DT
IRF2BP1 IRF2BP2 IRF2BPL IRF3 IRF4 IRF5 IRF7 IRF8 IRF9 IRGQ IRS2 IRX5 IRX6 ISCA1 ISCA2 ISCU ISG15 ISG20 ISG20L2 ISL2 ISLR ISLR2 ISM1 ISOC1 ISOC2
IST1 ISY1 ISY1-RAB43 ISYNA1 ISYNA1P1 ITCH ITFG1 ITFG2 ITFG2-AS1 ITGA1 ITGA11 ITGA2B ITGA3 ITGA4 ITGA5 ITGA6 ITGA7 ITGA9 ITGAD ITGAE ITGAL ITGAM ITGAX ITGB1 ITGB1-DT
ITGB1BP1 ITGB2 ITGB2-AS1 ITGB3 ITGB3BP ITGB4 ITGB5 ITGB7 ITGB8 ITGB8-AS1 ITIH4 ITIH4-AS1 ITK ITLN1 ITLN2 ITM2A ITM2B ITM2BP1 ITM2C ITPA ITPK1 ITPKB ITPKB-IT1 ITPKC ITPR1
ITPR1-DT ITPR2 ITPRID2 ITPRIP ITSN1 ITSN2 IVD IVNS1ABP IWS1 IZUMO1 IZUMO2 IZUMO4 JADE1 JADE2 JAG1 JAG2 JAGN1 JAK2 JAK3 JAKMIP1 JAKMIP1-DT JAM2 JAM3 JAML JARID2
JARID2-AS1 JCADP1 JKAMP JMJD1C JMJD4 JMJD6 JMJD7 JMJD7-PLA2G4B JMJD8 JMY JOSD1 JOSD2 JPH1 JPT1 JPT2 JPX JRK JSRP1 JTB JUN JUNB JUND KALRN KANK1 KANK1-AS1
KANK2 KANK3 KANK4 KANSL1 KANSL1-AS1 KANSL1L KANSL2 KANSL3 KARS1 KASH5 KAT14 KAT2B KAT5 KAT6A KAT6B KAT7 KAT8 KATNA1 KATNAL2 KATNB1 KATNBL1 KATNIP KAZALD1 KAZALD1-DT KAZN
KAZN-AS1 KBTBD11 KBTBD11-AS1 KBTBD11-OT1 KBTBD12 KBTBD2 KBTBD3 KBTBD4 KBTBD6 KBTBD6-DT KBTBD7 KBTBD8 KCMF1 KCNA2 KCNA7 KCNAB1-AS2 KCNAB2 KCNC1 KCNC3 KCNC4 KCNC4-DT KCND1 KCNE1 KCNF1 KCNG1
KCNH2 KCNH3 KCNH4 KCNIP1 KCNIP1-AS1 KCNIP2 KCNIP2-AS1 KCNJ14 KCNJ15 KCNJ16 KCNJ2 KCNJ2-AS1 KCNJ5 KCNJ9 KCNK1 KCNK10 KCNK12 KCNK5 KCNK6 KCNK9 KCNMA1 KCNMA1-AS1 KCNMA1-AS2 KCNMB4 KCNN1
KCNN3 KCNN4 KCNQ1 KCNQ1OT1 KCNQ2 KCNQ3 KCNQ4 KCNRG KCNT2 KCNU1 KCP KCTD1 KCTD10 KCTD12 KCTD14 KCTD15 KCTD16 KCTD17 KCTD18 KCTD19 KCTD2 KCTD20 KCTD21 KCTD21-AS1 KCTD3
KCTD5 KCTD6 KCTD7 KCTD9 KDELR1 KDM1A KDM1B KDM2A KDM2B KDM3A KDM3B KDM4A KDM4B KDM4C KDM4D KDM5A KDM5B KDM5C KDM6B KDM7A KDM7A-DT KDM8 KDSR KDSR-DT KEAP1
KEL KHDC1 KHDC1-AS1 KHDC4 KHDRBS1 KHDRBS3 KHK KHNYN KHSRP KIAA0232 KIAA0319 KIAA0319L KIAA0408 KIAA0513 KIAA0586 KIAA0753 KIAA0825 KIAA0930 KIAA1143 KIAA1191 KIAA1217 KIAA1328 KIAA1586 KIAA1614 KIAA2012
KIAA2013 KICS2 KIDINS220 KIF11 KIF12 KIF13A KIF13B KIF14 KIF15 KIF16B KIF17 KIF18A KIF18B KIF1B KIF1C KIF20A KIF20B KIF21A KIF22 KIF23 KIF23-AS1 KIF25 KIF26B KIF2A KIF2C
KIF3A KIF3B KIF3C KIF4A KIF5A KIF5B KIF6 KIF9 KIFAP3 KIFBP KIFC1 KIFC2 KIFC3 KIN KIR2DL3 KIR2DL4 KIR3DL2 KIR3DX1 KIRREL2 KIRREL3 KIRREL3-AS2 KIT KIZ KLC1 KLC4
KLF1 KLF11 KLF13 KLF16 KLF17 KLF2 KLF2-DT KLF4 KLF5 KLF6 KLF7 KLF9 KLHDC1 KLHDC10 KLHDC2 KLHDC3 KLHDC4 KLHDC7A KLHDC8A KLHDC8B KLHDC9 KLHL10 KLHL11 KLHL17 KLHL18
KLHL2 KLHL20 KLHL21 KLHL22 KLHL24 KLHL26 KLHL27 KLHL28 KLHL29 KLHL3 KLHL30 KLHL35 KLHL42 KLHL5 KLHL6 KLHL7 KLHL8 KLHL9 KLK1 KLK14 KLK15 KLK2 KLK4 KLK6 KLK8
KLKP1 KLLN KLRC4 KLRD1 KLRG1 KLRK1 KLRK1-AS1 KMO KMT2A KMT2B KMT2C KMT2D KMT2E KMT5A KMT5B KMT5C KNL1 KNOP1 KNSTRN KNTC1 KPNA1 KPNA2 KPNA3 KPNA4 KPNA5
KPNA6 KPNA7 KPNB1 KPNB1-DT KPTN KRABD2 KRABD3 KRABD5 KRAS KRCC1 KREMEN2 KRI1 KRIT1 KRR1 KRT1 KRT10 KRT10-AS1 KRT13 KRT14 KRT15 KRT18 KRT18P12 KRT18P22 KRT18P29 KRT18P43
KRT18P50 KRT18P52 KRT18P53 KRT18P6 KRT20 KRT25 KRT28 KRT3 KRT33A KRT38 KRT42P KRT5 KRT7 KRT73 KRT73-AS1 KRT77 KRT8 KRT80 KRT84 KRT89P KRT8P12 KRT8P31 KRT8P33 KRT8P36 KRT8P39
KRT8P45 KRTAP10-10 KRTAP10-3 KRTAP10-4 KRTAP10-7 KRTAP12-4 KRTAP12-5P KRTAP16-1 KRTAP21-3 KRTAP29-1 KRTAP3-4P KRTAP4-3 KRTAP5-6 KRTAP9-1 KRTAP9-10P KRTCAP2 KRTCAP3 KRTDAP KSR1 KTI12 KTN1 KTN1-AS1 KXD1 KYAT1 KYAT3
L1CAM L2HGDH L34079.2 L34079.3 L3HYPDH L3MBTL1 L3MBTL2 L3MBTL3 LACC1 LACTB LACTB2 LACTB2-AS1 LAG3 LAIR1 LAIR2 LALBA LAMA1 LAMA2 LAMA3 LAMA5 LAMA5-AS1 LAMB2 LAMB3 LAMC1 LAMC3
LAMP1 LAMP2 LAMP3 LAMP5 LAMP5-AS1 LAMTOR1 LAMTOR2 LAMTOR3 LAMTOR4 LAMTOR5 LAMTOR5-AS1 LANCL1 LANCL2 LAP3 LAPTM4A LAPTM4B LAPTM5 LARGE-AS1 LARGE1 LARGE2 LARP1 LARP1B LARP4 LARP4B LARP6
LARP7 LARS1 LARS2 LAS1L LASP1 LAT LAT2 LATS1 LATS2 LAX1 LBH LBHD1 LBR LCA5 LCDR LCE1C LCE1F LCK LCMT1 LCMT1-AS1 LCMT1-AS2 LCMT2 LCN15 LCN6 LCN8
LCOR LCORL LCP1 LCP2 LCT-AS1 LDAF1 LDAH LDB1 LDB2 LDB3 LDC1P LDHA LDHB LDLR LDLRAD3 LDLRAD4 LDLRAP1 LEF1 LEF1-AS1 LEKR1 LEMD1 LEMD2 LEMD3 LENEP LENG8
